# Vandetanib

Organism: Homo sapiens
Source: Harmonizome dataset DrugBank Drug Targets
Set type: drug
Association: protein-drug associations by manual literature curation
Measurement: association by literature curation

A quinazoline that is 7-[(1-methylpiperidin-4-yl)methoxy]quinazoline bearing additional methoxy and 4-bromo-2-fluorophenylamino substituents at positions 6 and 4 respectively. Used for the treatment of symptomatic or progressive medullary thyroid cancer in patients with unresectable locally advanced or metastatic disease. (Chemical Entities of Biological Interest Ontology, CHEBI_49960)

Genes (10):
PTK6, TEK, VEGFA, ORM1, ABCC1, ALB, FMO3, FMO1, ABCG2, EGFR

Link: http://www.drugbank.ca/drugs/DB05294
